Organism: Rattus norvegicus
Source: miEAA, GO Annotations indirect mature

microRNAs (6):
- rno-miR-124-3p
- rno-miR-190a-5p
- rno-miR-30a-5p
- rno-miR-30c-5p
- rno-miR-338-3p
- rno-miR-383-5p

microRNA set: pancreatic A cell fate commitment (GO:0003326)
